Organism: Schizosaccharomyces pombe
Source: PomBase single-locus phenotype annotations

Genes whose perturbation gives this phenotype (5):
- exo1 (exonuclease I Exo1): exo1-1::ura4 (disruption, Not assayed or wild type, Enzyme assay data) PMID:7855597
- rad16 (DNA repair endonuclease XPF): rad16-D700A (amino_acid_mutation, Not assayed or wild type, Enzyme assay data) PMID:25203555
- mre11: mre11-H134S (amino_acid_mutation, Not assayed or wild type, Enzyme assay data) PMID:22705791
- pnu1 (endodeoxyribonuclease Pnu1): end1-458 (unknown, Not assayed or wild type, gel electrophoresis) PMID:17192844
- exo5 (mitochondrial single stranded DNA specific 5'-3' exodeoxyribonuclease Exo5.2;single-strand DNA-specific 5'-3' exodeoxyribonuclease Exo5): exo5-D207A (amino_acid_mutation, Not assayed or wild type, Enzyme assay data) PMID:31563844; exo5-D176A (amino_acid_mutation, Not assayed or wild type, Enzyme assay data) PMID:31563844

Phenotype: abolished nuclease activity
A molecular function phenotype in which nuclease activity is absent. All nuclease activities may be absent, or a specific nuclease activity may be assayed.
Identifier: FYPO:0003164
Synonyms: nuclease activity abolished
Parent terms: is a abolished catalytic activity; is a abnormal nuclease activity
